Organism: Homo sapiens
Source: ChEA3, GTEx co-expression library
Content: the 300 genes whose expression follows the factor's most closely across GTEx samples

Co-expressed genes (300):
NPAS3, GABRG1, PTPRZ1, TTYH1, POU3F2, MT3, ARHGEF26-AS1, BCAN, MLC1, ADCYAP1R1, AQP4, HEPACAM, GPR37L1, MIR9-1HG, NR2E1, CTNND2, BAALC, FAM181B, LIX1, PSD2, NTRK2, FAM171B, STOX1, OBI1-AS1, SCD5,
CSPG5, MIR9-2HG, GAREM2, GPM6B, FAM107A, ACBD7, CDH20, SFXN5, SLC1A3, ETNPPL, DCLK2, LINC01114, TUBB2B, GABRA2, NTSR2, AHCYL1, METRN, NKAIN4, SLITRK2, SLC25A18, GDF1, GPRC5B, NLGN3, CRB2, DTNA,
STON2, FMN2, POU3F3, NDRG2, MTSS2, ENHO, KCNJ10, NCAN, HHIPL1, KCNIP1, DDAH1, SLC18B1, CRB1, ARNT2, LSAMP, SLC6A1, GLUD1, CTNNA2, MED29, AIFM3, PHACTR3, ATP1B2, GPC5, MEGF10, PHYHIPL,
NWD1, IL17D, PPP2R2B, NDP, SLC1A2, PCDH9, LHX2, ALDH7A1, YWHAE, TSC22D4, FBXO2, SLC39A12, C18orf32, LYPD1, PHLPP1, LHFPL3, CPE, PANTR1, TNR, TMEM132A, GNAO1, NIM1K, RGS20, GRM3, OSTM1-AS1,
CADM2, PEA15, ATP1A2, SMOX, OMG, VAC14-AS1, NCAM2, WASF3, LGI1, PON2, LINC02123, CABLES1, MMD2, PPP2R2C, ADGRB1, FAM168A, OPHN1, LRRC4B, OLIG2, ASPNAT, PALM, ASB3, USP46, RANBP3L, MRO,
DIPK1C, OLIG1, DLL3, ENKUR, NRG3, CST3, GPR143, FAM120C, ITM2C, WDFY3-AS2, RFTN2, PLEKHB1, APC2, PCYT1B, MAPK4, ITPK1, ASTN1, PTN, LRRC3B, THRA, KBTBD11, DSCAM, SYT11, PTPRA, ADCY8,
TP53BP2, NR4A2, SCG3, SMIM45, NKAIN3, SHISA7, SALL3, KIAA0930, PPP2CB, AMER2, ASIC1, SLC35F1, CHST10, OLFM2, GET1, CLIP2, NORAD, TAFA5, MAGI2, GRID1, FOXG1, HMX1, PCDHGC3, CDIP1, TSPAN7,
PLPPR1, ALDOC, SRI, ENOPH1, CACNG7, ELFN2, POLR3H, AMZ1, SOX8, RASL10A, B3GAT1, ADORA1, RLBP1, DBX2, PAAF1, CADM4, SLCO1C1, ASPHD1, ALDH5A1, FAM171A1, GABBR1, DEAF1, SNN, C12orf76, CPNE6,
B4GALNT4, TMOD2, ELOVL2, ABAT, JAKMIP2, CACNG4, CASKIN1, LMTK3, TSR2, PMP2, LINC01998, KLHL32, KIF1A, PITPNC1, MAPK10, CSMD3, ATAT1, HSD11B1L, COPS9, GDF11, DNAL1, QKI, CHST1, CDH4, ARL6IP1,
BRINP2, GRIK4, ERBB4, ARF3, TMEM132B, SEPTIN7, BEX4, CDK2AP1, DPYSL2, SNPH, FXYD7, MTURN, LINC00499, IGIP, NACC2, SLC9A6, ABI2, ARL3, HDDC2, VSTM2B, LANCL2, TNIK, RAP2A, KIAA0319, ANKS1B,
ARHGEF4, FGF1, CTXN1, ADCY2, RAB11FIP4, SERP2, RNF208, CSAG1, C1QL1, GPM6A, PAQR8, NUDT3, GPR27, LRRC4C, TMEFF1, BTBD17, ZNF428, GABRB1, FEZ1, SOX1, BRINP1, RAB40B, COX6A1, HCN2, SLC25A23,
TMEM229A, ACSBG1, AGAP1, ROM1, MORN4, ADGRB2, HIPK2, PRKCA, FAIM2, BRINP3, JPH3, ARHGAP5, MDGA2, LMF1, FAM169A, DLG2, STMN3, SRP9, ABR, PIANP, CA11, EPB41L1, MAP3K10, SLC15A2, SDC3

Transcription factor: SOX2 (SRY-box transcription factor 2)
